# cell-cell adhesion

Organism: Xenopus laevis
Source: Gene Ontology annotations
Aspect: biological process
Evidence codes: IEA electronic annotation; ISS sequence or structural similarity

The attachment of one cell to another cell via adhesion molecules.

Genes annotated directly (3):
- cdh2.L (cadherin 2 L homeolog): acts upstream of or within, IEA; ISS
- ctnna2.L (catenin alpha 2 L homeolog): acts upstream of or within, ISS
- flrt3.S (fibronectin leucine rich transmembrane protein 3 S homeolog): acts upstream of or within, ISS

Genes annotated directly: acts upstream of or within, IEA (49):
- arvcf.L (ARVCF, delta catenin family member L homeolog)
- cdh1.L (cadherin 1, type 1 L homeolog)
- cdh1.S (cadherin 1, type 1 S homeolog)
- cdh11.L (cadherin 11 L homeolog)
- cdh11.S (cadherin 11 S homeolog)
- cdh12.L (cadherin 12, type 2 (N-cadherin 2) L homeolog)
- cdh12.S (cadherin 12, type 2 (N-cadherin 2) S homeolog)
- cdh13.L (cadherin 13 L homeolog)
- cdh15.L (cadherin 15 L homeolog)
- cdh15.S (cadherin 15 S homeolog)
- cdh16.L (cadherin 16 L homeolog)
- cdh18.S (cadherin 18 S homeolog)
- cdh19.S (cadherin 19, type 2 S homeolog)
- cdh2.S (cadherin 2 S homeolog)
- cdh20.L (cadherin 20 L homeolog)
- cdh20.S (cadherin 20 S homeolog)
- cdh22.L (cadherin 22 L homeolog)
- cdh24.L (cadherin 24 L homeolog)
- cdh26.L (cadherin 26 L homeolog)
- cdh26.S (cadherin 26 S homeolog)
- cdh3.L (cadherin 3 L homeolog)
- cdh3.S (cadherin 3 S homeolog)
- cdh4.L (cadherin 4 L homeolog)
- cdh4.S (cadherin 4 S homeolog)
- cdh5.L (cadherin 5 L homeolog)
- cdh5.S (cadherin 5 S homeolog)
- cdh6.L (cadherin 6 L homeolog)
- cdh6.S (cadherin 6 S homeolog)
- cdh7.L (cadherin 7 L homeolog)
- cdh7.S (cadherin 7 S homeolog)
- cdh8.L (cadherin 8 L homeolog)
- cdh9.S (cadherin 9, type 2 (T1-cadherin) S homeolog)
- cdhr5.S (cadherin related family member 5 S homeolog)
- ctnnd1.L (catenin delta 1 L homeolog)
- esam.L (endothelial cell adhesion molecule L homeolog)
- esam.S (endothelial cell adhesion molecule S homeolog)
- fat2.L (FAT atypical cadherin 2 L homeolog)
- fat2.S (FAT atypical cadherin 2 S homeolog)
- fat3.L (FAT atypical cadherin 3 L homeolog)
- fat3.S (FAT atypical cadherin 3 S homeolog)
- pkp1.L (plakophilin 1 L homeolog)
- pkp1.S (plakophilin 1 S homeolog)
- pkp2.L (plakophilin 2 L homeolog)
- pkp3.L (plakophilin 3 L homeolog)
- pkp3.S (plakophilin 3 S homeolog)
- pkp4.L (plakophilin 4 L homeolog)
- pkp4.S (plakophilin 4 S homeolog)
- vezt.L (vezatin, adherens junctions transmembrane protein L homeolog)
- vezt.S (vezatin, adherens junctions transmembrane protein S homeolog)

Further genes annotated to more specific terms (52):
cdh17.L cdhr1.L cdhr1.S cdhr4.L celsr1.S celsr2.L celsr3.S clstn2.S clstn3.L clstn3.S dchs1.S dsc3.L dsc3.S dsg2.L dsg2.S elfn1.L elfn1.S elfn2.L elfn2.S fat4.L fat4.S pcdh1.S pcdh10.L pcdh10.S pcdh11x.L
pcdh11x.S pcdh12.L pcdh12.S pcdh17.L pcdh18.L pcdh18.S pcdh19.L pcdh19.S pcdh20.L pcdh20.S pcdh7.L pcdh8.2.L pcdh8.2.S pcdh8.L pcdh8.S pcdh8l.S pcdh9.L pcdha13.L pcdha13.S pcdhac2.L pcdhac2.S pcdhga3.L pcdhgc4.L pcdhgc4.S popdc1.L
popdc1.S ret.S

Identifier: GO:0098609
Parent terms: is a cell adhesion
Child terms with annotated genes: homophilic cell-cell adhesion (83); heterophilic cell-cell adhesion (2); calcium-dependent cell-cell adhesion (1); cell-cell adhesion mediated by cadherin (1); epithelial cell-cell adhesion (2); synaptic membrane adhesion (4)
